Organism: Mus musculus
Source: Enrichr library MGI Mammalian Phenotype Level 4 2024
Set type: genes associated with a phenotype
Resource: http://www.informatics.jax.org/

Genes (13):
- Cdkn1c (cyclin dependent kinase inhibitor 1C)
- Cyp7b1 (cytochrome P450, family 7, subfamily b, polypeptide 1)
- Cyp19a1 (cytochrome P450, family 19, subfamily a, polypeptide 1)
- Pax8 (paired box 8)
- Esr1 (estrogen receptor 1 (alpha))
- Spo11 (SPO11 initiator of meiotic double stranded breaks)
- Kpna1 (karyopherin subunit alpha 1)
- Pgr (progesterone receptor)
- Timp1 (tissue inhibitor of metalloproteinase 1)
- Sh2b1 (SH2B adaptor protein 1)
- Kiss1 (KiSS-1 metastasis-suppressor)
- Wnt7a (WNT family member 7A)
- Lhx3 (LIM homeobox protein 3)

Gene list: Abnormal Uterus Development MP:0003572
